ROCK2/Rock2
Mus musculus, PTMsigDB

Category: kinase substrate sites curated by PhosphoSitePlus

Substrates and sites (8):
- Irs1 (insulin receptor substrate 1): S635; S632
- Rdx (radixin): T564
- Cnn3 (calponin 3, acidic): S293; S296
- Myl12b (myosin, light chain 12B, regulatory): S20
- Irf4 (interferon regulatory factor 4): S447; S446
- Ezr (ezrin): T567
- Msn (moesin): T558
- Add1 (adducin 1): S724
